GO term: negative regulation of Arp2/3 complex-mediated actin nucleation
Species: Drosophila melanogaster
Database: Gene Ontology annotations
Description: Any process that stops, prevents, or reduces the frequency, rate or extent of actin nucleation mediated by the Arp2/3 complex and interacting proteins.
Identifier: GO:0034316
Parent terms: is a regulation of Arp2/3 complex-mediated actin nucleation; is a negative regulation of actin nucleation
Regulates: negatively regulates Arp2/3 complex-mediated actin nucleation
Aspect: biological process
Evidence codes: IBA biological aspect of ancestor; IDA direct assay; IGI genetic interaction

Genes annotated directly (2):
- flr (flare): involved in, IGI with GMF, Arpc5 PMID:25308079
- GMF (Glia maturation factor): involved in, IDA PMID:25308079; IGI with Arpc5, flr PMID:25308079; IBA
